Organism: Mus musculus
Source: miEAA, miRWalk GO mature

microRNAs (5):
- mmu-miR-19b-3p
- mmu-miR-297a-5p
- mmu-miR-301b-3p
- mmu-miR-340-5p
- mmu-miR-541-5p

microRNA set: GO0070100 negative regulation of chemokine mediated signaling pathway
